# Human pegivirus 2 putative NS3 peptide

Organism: Homo sapiens
Source: Enrichr library Virus-Host PPI P-HIPSTer 2020
Set type: human proteins that interact, or are predicted to interact, with a virus or viral protein
Resource: http://phipster.org/

Genes (32):
GRB2, BAG3, KIR3DS1, LILRB1, SRC, ATM, YWHAE, STAT1, NPM1, YWHAZ, HSPA4, YWHAG, ELAVL1, ARHGEF4, YWHAH, DHX40, FN1, APP, TAP2, PPP2R1A, YWHAB, VARS1, TP53, SUMO2, CSNK2A1,
EP300, YWHAQ, PFAS, CD8A, SFN, BRCA1, STAT3
